Organism: Homo sapiens
Source: Gene Ontology annotations
Aspect: molecular function
Evidence codes: EXP inferred from experiment; IBA biological aspect of ancestor; IDA direct assay; IEA electronic annotation; IMP mutant phenotype; TAS traceable author statement

Genes annotated directly (3):
- ARG2: enables, EXP PMID:12859189; IMP PMID:16128822; TAS PMID:9144563; IEA; 1 more
- ARG1: enables, EXP PMID:16141327; EXP PMID:17562323; EXP PMID:21728378; TAS PMID:3540966; 2 more
- AGMAT (agmatinase (putative)): enables, IDA PMID:36543883; IEA

GO term: arginase activity
Catalysis of the reaction: L-arginine + H2O = L-ornithine + urea.
Identifier: GO:0004053
Parent terms: is a hydrolase activity, acting on carbon-nitrogen (but not peptide) bonds, in linear amidines
